Organism: Homo sapiens
Source: miEAA, GO Annotations indirect mature

microRNAs (1):
- hsa-miR-671-5p

microRNA set: phlorizin hydrolase activity (GO:0140749)
